Disease: autosomal recessive congenital nystagmus
Species: Xenopus laevis
Database: Alliance of Genome Resources disease annotations
Description: A congenital nystagmus characterized by autosomal recessive inheritance.
Identifier: DOID:0111797
Synonyms: congenital motor nystagmus, autosomal recessive
Parent terms: is a autosomal recessive disease; is a congenital nystagmus
Child terms with annotated genes: autosomal recessive congenital nystagmus 8 (2)
Evidence codes: IEA electronic annotation

Associated genes (2):
- robo1.L (roundabout guidance receptor 1 L homeolog): implicated via orthology, IEA based on ROBO1 (Hsa)
- robo1.S (roundabout guidance receptor 1 S homeolog): implicated via orthology, IEA based on ROBO1 (Hsa)
